regulation of timing of transition from vegetative to reproductive phase
Arabidopsis thaliana, Gene Ontology annotations

The process controlling the point in time during development when a vegetative meristem will change its identity to become an inflorescence or floral meristem, and/or the rate at which the change occurs.

Identifier: GO:0048510
Parent terms: is a regulation of timing of meristematic phase transition
Aspect: biological process
Evidence codes: IBA biological aspect of ancestor; IEA electronic annotation; IGI genetic interaction; IMP mutant phenotype

Genes annotated directly (45):
- A/N-InvC (Plant neutral invertase family protein): acts upstream of or within, IMP PMID:23135328
- AGL19 (AGAMOUS-like 19): acts upstream of or within, IMP PMID:16778081
- AGL24 (AGAMOUS-like 24): acts upstream of or within, IMP PMID:12609028
- AT1G02740 (MRG family protein): involved in, IMP PMID:25183522
- AT1G35560 (TCP family transcription factor): acts upstream of or within, IMP PMID:23562796
- AT1G72390 (nuclear receptor coactivator): involved in, IMP PMID:24127609
- AT2G22370 (mediator of RNA polymerase II transcription subunit): acts upstream of or within, IMP PMID:23326539
- AT3G24870 (Helicase/SANT-associated, DNA binding protein): involved in, IMP; IEA
- AT3G24880 (Helicase/SANT-associated, DNA binding protein): involved in, IMP; IEA
- AT5G14530 (Transducin/WD40 repeat-like superfamily protein): acts upstream of or within, IMP PMID:27968983
- BLH3 (BEL1-like homeodomain 3): acts upstream of or within, IMP PMID:16513846
- BNQ2 (BANQUO 2): acts upstream of or within, IMP PMID:20305124 | involved in, IBA
- BNQ3 (BANQUO 3): acts upstream of or within, IMP PMID:20305124
- CDF1: acts upstream of or within, IMP PMID:16002617
- CHR11 (chromatin-remodeling protein 11): involved in, IMP PMID:22694359
- CLPP4 (CLP protease P4): acts upstream of or within, IMP PMID:17241447
- CTR1 (Protein kinase superfamily protein): acts upstream of or within, IMP PMID:17389366
- DDF1 (Integrase-type DNA-binding superfamily protein): acts upstream of or within, IMP PMID:14871311
- ddf2 (Integrase-type DNA-binding superfamily protein): acts upstream of or within, IMP PMID:14871311
- ERF110 (ethylene response factor 110): acts upstream of or within, IMP PMID:23188807
- FLD (protein FLOWERING locus D-like protein): involved in, IMP PMID:25922987
- FLR1 (Leucine-rich repeat (LRR) family protein): involved in, IMP PMID:22319055
- FRI (FRIGIDA-like protein): acts upstream of or within, IMP PMID:10995392
- FVE (Transducin family protein / WD-40 repeat family protein): involved in, IMP PMID:25922987
- GAS41 (YEATS family protein): acts upstream of or within, IMP PMID:23017898 | involved in, IMP
- GOA (GORDITA): acts upstream of or within, IMP PMID:20598091
- HB-1: involved in, IMP PMID:22694359
- HB16 (homeobox protein 16): acts upstream of or within, IMP PMID:14623244
- HB51 (homeobox 51): acts upstream of or within, IGI with LFY PMID:16554366
- HDA05 (histone deacetylase 5): involved in, IMP PMID:25922987
- HDA6 (histone deacetylase 6): involved in, IMP PMID:25922987
- HUA2 (Tudor/PWWP/MBT domain-containing protein): acts upstream of or within, IMP PMID:17764945
- NF-YA1 (nuclear factor Y, subunit A1): acts upstream of or within, IMP PMID:17138697
- NF-YA4 (nuclear factor Y, subunit A4): acts upstream of or within, IMP PMID:17138697
- NUC (C2H2-like zinc finger protein): acts upstream of or within, IMP PMID:21265895 | involved in, IMP PMID:25929516
- PAO5 (polyamine oxidase 5): acts upstream of or within, IMP PMID:24906355
- PRE1 (basic helix-loop-helix (bHLH) DNA-binding family protein): acts upstream of or within, IMP PMID:20305124 | involved in, IBA
- PRE5 (basic helix-loop-helix (bHLH) DNA-binding family protein): involved in, IBA
- PRP39 (Tetratricopeptide repeat (TPR)-like superfamily protein): acts upstream of or within, IMP PMID:16807317
- SAR1: acts upstream of or within, IMP PMID:32685922
- SPL10 (squamosa promoter binding protein-like 10): acts upstream of or within, IMP PMID:19880401 | involved in, IBA
- SPL11 (squamosa promoter-like 11): acts upstream of or within, IMP PMID:19880401 | involved in, IBA
- SPL2: acts upstream of or within, IMP PMID:19880401 | involved in, IBA
- TAF14 (TBP-associated factor 14): involved in, IMP
- ZFP5 (zinc finger protein 5): acts upstream of or within, IMP PMID:21803862

Shown not to apply (2):
- CDF3 (cycling DOF factor 3): involved in, IMP PMID:16002617
- CDF2 (cycling DOF factor 2): involved in, IMP PMID:16002617
